# plasma membrane organization

Organism: Candida albicans SC5314
Source: Gene Ontology annotations
Aspect: biological process
Evidence codes: IEA electronic annotation; IGI genetic interaction; IMP mutant phenotype

A process that is carried out at the cellular level which results in the assembly, arrangement of constituent parts, or disassembly of the plasma membrane.

Genes annotated directly (9):
- CHO1 (CDP-diacylglycerol-serine O-phosphatidyltransferase): acts upstream of or within, IEA
- DRS2: acts upstream of or within, IMP PMID:36516161
- KIN2 (serine/threonine protein kinase): acts upstream of or within, IEA
- LAG1 (sphingosine N-acyltransferase): acts upstream of or within, IEA
- OSH4: acts upstream of or within, IGI with CGD:CAL0000194034 PMID:36516161
- PDE2 (3',5'-cyclic-nucleotide phosphodiesterase): acts upstream of or within, IMP PMID:15789349
- PMP3: acts upstream of or within, IMP PMID:39342747
- PMP5: acts upstream of or within, IMP PMID:39342747
- SLD1 (Sld1p): acts upstream of or within, IMP PMID:19047747

Further genes annotated to more specific terms (7):
- CAALFM_C108840WA (uncharacterized protein)
- CAALFM_C207640WA (uncharacterized protein)
- CAALFM_C504420WA (uncharacterized protein)
- PRM1 (pheromone-regulated protein)
- RVS161 (amphiphysin-like protein)
- RVS162 (Rvs162p)
- RVS167 (amphiphysin)

Identifier: GO:0007009
Synonyms: plasma membrane organisation
Parent terms: is a membrane organization; part of endomembrane system organization
Child terms with annotated genes: plasma membrane phospholipid scrambling (1); regulation of plasma membrane sterol distribution (1); plasma membrane tubulation (5)
